Gene set: Anterior olfactory nucleus, layer 1
Species: Mus musculus
Database: Enrichr library Allen Brain Atlas
Set type: genes expressed above or below the brain average in a brain structure
Resource: http://www.brain-map.org/

Up-regulated or higher (301):
Siglec1, Bace2, Kif26a, Llph, Tmprss15, Or2t6, Cr2, Rbm11, Entpd8, Sult6b1, Dpp4, Slco4c1, Tpmt, Snapc5, Lrfn3, Akap7, Noxa1, Chic2, Krt36, Cpsf4l, Snai3, Or56a3, Or52b2, Cercam, Fgf23,
Ankrd1, Sit1, Snapc2, Kiss1, Paox, Bpifb4, Ca3, Ghdc, Slc7a7, Mei4, Or8d4, C1ORF106, Nr5a1, Itga4, Or2v2, Efna4, Cd300lf, Klhl31, Tmem54, Dntt, TAS2R10, Neil2, Cngb3, Nlrp9b, Otx1,
CYP2C9, Cpb2, Arhgef16, Cdh16, Noto, Cox15, Ncapg2, Rac2, Il36b, Rnf183, Prrt4, Prim1, Lcn2, Lipt1, Wnt2, Cd300c, Aurkc, Itga11, Tfpi2, Gfer, Dusp23, Ankrd17, C10ORF128, Ugt2a1, Dpep2,
Ubqlnl, Dedd, Ces5a, Gpr65, Arsi, Trpm1, Mall, Cidea, Lypd5, Clec7a, C1ORF146, Crb1, Abcb11, Nr2e1, Spic, Slc13a2, Nhlh1, Il20rb, Ggcx, Golga4, Ankrd60, Ms4a13, Ovch2, Ehf, Slc16a5,
Emp1, Pcdhb5, Igsf1, Senp8, Zfyve21, Calcrl, Glod5, Slc16a8, C1qtnf6, S100g, Sap18, C9ORF116, Nhlrc3, Nr0b2, Cpa5, Rps27l, Cnga1, Mfap5, Smyd1, Inhba, Ube2e1, Slc22a14, Ap1m2, Eri1, Gpr62,
Mtap, Gng4, Spag11b, Hnf1a, Gstm1, Shc4, C1ORF162, Psma8, Zbtb39, Il1rn, Kdelr2, Mycbp, Mfsd2b, Rasl12, Ccna1, Pla2g4c, Slmap, Ptger2, Srd5a1, Vax1, CHST6, Upf3b, Acot4, Ccl5, Zfp524,
Mtr, Cd300lb, Tmem40, Kel, Kank1, Gprc5a, Ccdc27, Lrr1, Slc12a1, Cntln, Ptprh, Sox17, Ripk2, Neurog2, Dnajc5g, Ciao2a, Tshb, Chsy1, Chmp6, Htr7, Rab44, Nek8, OR7C1, Dtymk, Atm,
Serpinb2, Tmc2, C1d, Dnajb9, C9ORF43, C1ORF52, Angptl4, Mmp21, Tnfsf13, Gdf15, Vgll2, Dynlt4, Vipr2, Tmem179b, Slc35f2, Psapl1, LOC730159, C9ORF171, Has2, Tdrd6, Laptm5, Hnf4g, Tbc1d21, Sox11, Cacna2d4,
Gata1, Colec10, Mst1, ZNF595, Trip13, Tnfrsf8, Cytip, Pdia2, OR1L6, CXORF65, Tgm6, Dpys, Itln1, Or10a2, Krtap15-1, Prdm1, Plin1, Rsbn1l, Kank3, Cd300ld, Pot1a, Fgf4, Cwh43, Rorc, Figla,
Zp3, Foxa3, Or6k2, Prps1l1, Rapgef6, Nat8b-ps, Prr15l, Dclre1c, Serpina5, Ggps1, Msln, Ydjc, C1ORF185, Gabrr1, Hexd, Mctp1, Acvr2b, Il1a, Myo1g, Spata22, Fabp4, Pbk, B4galt4, Tmem52, Btnl2,
Bhmt2, Plac8l1, Pemt, Npc1l1, HIST2H3A, Alas2, Gngt1, Depdc1b, Prom1, Pof1b, Prss45, Neu4, Il1rl2, Pglyrp3, Tlr2, E4f1, Tmem181a, Lmln, Myocd, Gpr3, Kctd19, Lgr6, Pnmt, Ybey, Crls1,
Magohb, Agbl3, KIAA0040, Lcn6, Myot, Hcrtr2, Rab3d, Slc6a19, Nphp1, Rapsn, Csn3, Uxt, Or1b1, Ugt3a1, Rad51c, Fzd10, Hmcn1, Lyg2, Actl6a, Rhag, Erich1, Ftmt, Tatdn3, Gen1, Gnrh1,
Bpi

Down-regulated or lower (300):
A1bg, Abca2, Ache, Acly, Acsl1, Acsl3, Actr10, Acy1, Adam23, Adamtsl2, Adprh, Aga, Agtr2, Aifm2, Akr7a5, Aldoc, Alg2, Ampd2, Angptl6, Ankrd24, Ankrd55, Apc2, Arap1, Arhgef40, Arl2,
Arl4c, Arl6ip4, Armc9, As3mt, Ate1, Atg4b, Atmin, Atp13a4, Atp13a5, Atp5mc3, Atp6v0c, Atp8a2, Auh, B3galt5, Bbs2, BOD1L1, Btd, C16ORF70, C17ORF53, C4ORF50, Cacna2d3, Capns1, Caprin1, Carmil3, Caskin1,
Cbln1, Cct4, Cct7, Cct8, Cd81, Cdh22, Cdk5, Cfdp1, Chchd2, Chrna1, Chst3, Ciao1, Clasp2, Clcn5, Clcn6, Cldn14, Clic6, Clstn3, Cog5, Col15a1, Cox6b1, Cox7a2l, Crebl2, Cript, Cstb,
Ctsb, Cubn, Cwc22, Dctn2, Dgkq, Dhrs1, Dhrs13, Dip2c, Dnajc6, Dnali1, Dnpep, Dtx1, Dvl1, E2f3, Eci1, Eef1e1, Eef2, Efemp2, Eif2ak4, Eml2, Enpp5, Etfrf1, Exosc4, Fam120b, FAM127C,
Fam149a, Fasn, Fgf9, Fggy, fh, Fkbp4, Flnb, Fnbp1, Folr1, Frmd4a, G6pc3, Gabrq, Gas6, Ghr, Glb1, Gnrhr, Got1, Gprasp1, Gria4, Haghl, Hdac11, Hdac3, Hdhd3, Hes6, Hes7,
Hsd17b11, Hsdl1, Hspa4l, Hspd1, Htr1b, Hyou1, Ift46, Igfals, Ik, Il33, Iqsec1, Kank4, Kcnc1, KIAA0930, Kidins220, Klf7, Klhdc10, Kndc1, Lamp1, Lamtor2, Lmtk3, Lrpprc, Lrrcc1, Ltbp3, Lypd1,
M6pr, Mad1l1, Maea, Mafk, Map4k4, Mast1, Mitd1, Mpi, Mrpl22, Mthfsd, Mtrr, Mtss2, Myh14, Naca, Naxe, Ncs1, Ndrg2, Ndufa6, Ndufa9, Ndufs1, Ndufs8, Nek1, Nek4, Nop56, Nrbp1,
Nrsn2, Nsg1, Oaz1, Odad1, Oprl1, Or5a1, Orc3, Osbpl9, Otx2, P4hb, Paip2, Pcbp4, Pcdh7, Pcsk1n, Pdia4, Pdk3, Pdrg1, Peg3, Pgm1, Phax, Phf1, Phf20, Pip5kl1, Piwil4, Plcb4,
Plp1, Pnkd, Podxl2, Ppia, Ppp1r13b, Prkra, Prr18, Psma6, Psmb7, Psmg1, Ptpn11, Ptprcap, Rab38, Rabac1, Rap1gap, Rbms3, Rcan3, Rchy1, Rcn2, Rela, Rere, Resp18, Rhoj, Rimklb, Rit2,
Rmnd5a, Rnd2, Rnf14, Rnf6, Rpl13a, Rpl26, Rpl28, Rpl37a, Rpl6, Rplp0, Rpn2, Rprd2, Rps24, Rps27a, Rps28, RPS4Y1, Rps6, Rps8, Sacm1l, Sar1b, Scg3, Sdhd, Septin10, Sfxn4, Six3,
Slc1a6, Slc30a9, Slc38a12, Slc9a6, Sncg, Spag9, Specc1, Spint2, Sqle, Srgap1, Ssr1, St8sia4, Stard10, Tatdn2, Tbc1d7, Tbcd, Tbkbp1, Me1, Tcf20, Tle5, Tm2d3, Tmem39a, Tmem43, Tmem59, Tppp3,
Tpt1, Trappc4, Trmt112, Tro, Trpv6, Tsc22d4, Tsku, Tspan2, Tspan3, Tspan6, Ttll8, Tulp1, Ube2l3, Unc5b, Uncx, Uqcrfs1, Vat1l, Vma12, Washc3, Wbp2, Wnt9a, Yipf2, Zfp512, Zfp521, ZNF358
